Organism: Macaca mulatta
Source: Gene Ontology annotations
Aspect: biological process
Evidence codes: IBA biological aspect of ancestor; IEA electronic annotation

Genes annotated directly (2):
- IL18R1 (interleukin 18 receptor 1): involved in, IBA; IEA
- IL18RAP (interleukin 18 receptor accessory protein): involved in, IBA; IEA

Genes annotated directly: involved in, IEA (4):
- AKT1 (AKT serine/threonine kinase 1)
- IL18 (interleukin 18)
- PDGFB (platelet derived growth factor subunit B)
- PIK3R1 (phosphoinositide-3-kinase regulatory subunit 1)

GO term: interleukin-18-mediated signaling pathway
The series of molecular signals initiated by interleukin-18 binding to its receptor on the surface of a target cell, and ending with the regulation of a downstream cellular process, e.g. transcription.
Identifier: GO:0035655
Synonyms: interleukin-18-mediated signalling pathway
Parent terms: is a cytokine-mediated signaling pathway; part of cellular response to interleukin-18
